# IL2 signaling events mediated by STAT5

Organism: Homo sapiens
Source: Harmonizome dataset PID Pathways
Set type: pathway
Association: protein-pathway associations from curated pathways
Measurement: association by literature curation

Genes (30):
STAT5B, CCND3, BCL2L1, IL2, FOXP3, CCND2, FASLG, MYC, PRF1, LCK, IL2RG, SP1, IL2RA, SHC1, ELF1, IL4, PTPN11, JAK1, LTA, STAT5A, GAB2, BCL2, PIK3CA, CCNA2, GRB2,
SOS1, JAK3, CDK6, IL2RB, PIK3R1

Link: http://public.ndexbio.org/#/network/9938526b-6193-11e5-8ac5-06603eb7f303
